# ATP generation from poly-ADP-D-ribose (GO:1990966)

Organism: Drosophila melanogaster
Source: FlyEnrichr library GO Biological Process GeneRIF Predicted zscore
Set type: genes predicted for the term from their co-expression with genes already linked to it

Genes (28):
- Hel25E (Helicase at 25E)
- Su(var)205 (Suppressor of variegation 205)
- Ada3 (transcriptional Adaptor 3)
- YL-1 (YL-1)
- ash2 (absent, small, or homeotic discs 2)
- IKKepsilon (I-kappaB kinase epsilon)
- snRNP-U1-70K (small ribonucleoprotein particle U1 subunit 70K)
- gammaTub23C (gamma-Tubulin at 23C)
- CycC (Cyclin C)
- Bub3 (Bub3)
- Torsin (torsin)
- Psn (Presenilin)
- egg (eggless)
- Ppt1 (Palmitoyl-protein thioesterase 1)
- aurB (aurora B)
- UbcE2M (NEDD8-conjugating enzyme UbcE2M)
- Dref (DNA replication-related element factor)
- MRG15 (MORF-related gene 15)
- vls (valois)
- wls (wntless)
- FRG1 (FSHD region gene 1)
- mth (methuselah)
- His3.3A (Histone H3.3A)
- Cbp80 (cap binding protein 80)
- hpo (hippo)
- CSN8 (COP9 signalosome subunit 8)
- holn1 (hole-in-one)
- Caf1-55 (Chromatin assembly factor 1, p55 subunit)
